Set: TG(22:1(13Z)/22:5(4Z,7Z,10Z,13Z,16Z)/20:3n6)
Species: Homo sapiens
Database: Harmonizome dataset HMDB Metabolites of Enzymes
Link: http://www.hmdb.ca/metabolites/HMDB51787
Set type: metabolite
Association: protein-metabolite associations by manual literature curation
Measurement: association by literature curation

Genes (34):
MOGAT3 CES1 CPT1A PNLIPRP2 MTTP MOGAT1 PNPLA3 LIPC LPL PLB1 APOA1 DGAT1 APOA4 SLC27A1 APOB PNPLA4 CPT2 LIPA CD36 LIPE CPT1B DGAT2 CEL CETP PNLIPRP1
APOE PNLIP MOGAT2 P4HB LIPF APOA5 APOC3 MGLL LIPG
